clorotepine
Rattus norvegicus, DrugCentral

Targets (11):
- Adra1b (adrenoceptor alpha 1B): pIC50 9.74; gpcr
- Drd4 (dopamine receptor D4): pIC50 8.52; gpcr
- Drd5 (dopamine receptor D5): pIC50 8.52; gpcr
- Htr2c (5-hydroxytryptamine receptor 2C): pIC50 9.24; gpcr
- Adra1a (adrenoceptor alpha 1A): pIC50 9.74; gpcr
- Htr2b (5-hydroxytryptamine receptor 2B): pIC50 9.24; gpcr
- Drd1 (dopamine receptor D1): pKi 8.64; gpcr
- Htr2a (5-hydroxytryptamine receptor 2A): pKi 9.64; gpcr
- Adra1d (adrenoceptor alpha 1D): pKi 9.11; gpcr
- Drd2 (dopamine receptor D2): pKi 9.3; gpcr
- Drd3 (dopamine receptor D3): pKi 8.62; gpcr
